GO term: negative regulation of platelet-derived growth factor receptor signaling pathway
Species: Bos taurus
Database: Gene Ontology annotations
Description: Any process that stops, prevents, or reduces the frequency, rate or extent of the platelet-derived growth factor receptor signaling pathway.
Identifier: GO:0010642
Synonyms: negative regulation of platelet-derived growth factor receptor signalling pathway
Parent terms: is a negative regulation of signal transduction; is a regulation of platelet-derived growth factor receptor signaling pathway
Regulates: negatively regulates platelet-derived growth factor receptor signaling pathway
Child terms with annotated genes: negative regulation of platelet-derived growth factor receptor-alpha signaling pathway (1); negative regulation of platelet-derived growth factor receptor-beta signaling pathway (1)
Aspect: biological process
Evidence codes: IBA biological aspect of ancestor; IEA electronic annotation; ISS sequence or structural similarity

Genes annotated directly (3):
- ADIPOQ (adiponectin, C1Q and collagen domain containing): involved in, ISS; IBA
- APOD (apolipoprotein D): involved in, ISS
- NHERF1 (NHERF family PDZ scaffold protein 1): involved in, ISS; IEA

Genes annotated directly: involved in, IEA (5):
APOE, PTPRJ, PTGIR, NDRG4, SNCA

Further genes annotated to more specific terms (1):
- MYOCD (myocardin)
